larval transverse nerve
Drosophila melanogaster, FlyBase phenotype annotations (phenotypic class, or the anatomical structure affected)

Nerve that exits the ventral nerve cord at the dorsal midline and bifurcates to form two lateral branches to the periphery (Gorczyca et al., 1994; Santos et al., 2006). These nerves are only found in abdominal segments (Gorczyca et al., 1994; Santos et al., 2006).

Identifier: FBbt:00001996
Synonyms: larval segment boundary nerve; larval TN; larval TVN
Parent terms: is a larval abdominal nerve

Genes whose perturbation gives this phenotype (13):
- ab (abrupt): ab<clu3> PMID:7498790; ab<1D> PMID:7498790; ab<G5> PMID:7498790; 3 more
- btn (buttonless): btn<r3> PMID:7821224
- Cdk5alpha (Cdk5 activator-like protein): Cdk5α<5D> (embryonic stage) PMID:17368005; Cdk5α<20C> (embryonic stage) PMID:17368005
- Lim3 (Lim3): Lim3<6> (embryonic stage 16) PMID:15469973
- Ndg (Nidogen): Ndg<Δ1.4> (third instar larval stage) PMID:30567930
- Oli (Olig family): Oli<Δ9> (embryonic stage) PMID:22796650
- plum (plum): plum<Δ1>; plum<Δ1> PMID:23664613; plum<Δ2> PMID:23664613; 1 more
- Sema1a (Semaphorin 1a): Sema1a<k13702> (embryonic stage) PMID:9491983
- Sema2a (Semaphorin 2a): Sema2a<03474> PMID:9604933; Sema2a<03021> PMID:9604933; Sema2a<ex59> PMID:9604933
- spen (split ends): spen<3> PMID:10704397; spen<5> PMID:10704397
- tin (tinman): tin<346> PMID:7925017; tin<45> PMID:7925017; tin<EC40> PMID:7925017
- tup (tailup): tup<isl-1> (embryonic stage 16) PMID:15469973
- vvl (ventral veins lacking): vvl<dfr-B129> (embryonic stage 16) PMID:15469973
